microRNA set: GO0016668 oxidoreductase activity acting on a sulfur group of donors nad or nadp as acceptor
Species: Mus musculus
Database: miEAA, miRWalk GO mature

microRNAs (1):
mmu-miR-26a-5p
